microRNA set: modulation by host of viral RNA-binding transcription factor activity (GO:1990969)
Species: Homo sapiens
Database: miEAA, GO Annotations indirect mature

microRNAs (105):
- hsa-miR-219b-3p
- hsa-miR-4456
- hsa-miR-4696
- hsa-miR-3143
- hsa-miR-877-3p
- hsa-miR-503-5p
- hsa-miR-4678
- hsa-miR-4299
- hsa-miR-570-5p
- hsa-miR-92b-3p
- hsa-miR-301a-3p
- hsa-miR-103a-3p
- hsa-miR-548l
- hsa-miR-8078
- hsa-miR-92a-3p
- hsa-miR-6816-3p
- hsa-miR-4427
- hsa-miR-4300
- hsa-miR-219b-5p
- hsa-miR-6081
- hsa-miR-3934-3p
- hsa-miR-6893-3p
- hsa-miR-3192-3p
- hsa-miR-365b-3p
- hsa-miR-136-5p
- hsa-miR-302c-5p
- hsa-let-7b-5p
- hsa-miR-3149
- hsa-miR-96-3p
- hsa-miR-370-3p
- hsa-miR-6764-3p
- hsa-miR-195-5p
- hsa-miR-34a-5p
- hsa-miR-505-3p
- hsa-miR-4759
- hsa-miR-8080
- hsa-miR-877-5p
- hsa-miR-6090
- hsa-miR-215-5p
- hsa-miR-6871-5p
- hsa-miR-26b-5p
- hsa-miR-4668-3p
- hsa-miR-4680-3p
- hsa-miR-7157-5p
- hsa-miR-4274
- hsa-miR-15b-5p
- hsa-miR-3074-5p
- hsa-miR-4426
- hsa-miR-548ag
- hsa-miR-5681b
- hsa-miR-4477b
- hsa-miR-548ai
- hsa-miR-4803
- hsa-miR-219a-2-3p
- hsa-miR-2276-5p
- hsa-miR-5591-5p
- hsa-miR-25-3p
- hsa-miR-6516-3p
- hsa-miR-383-3p
- hsa-miR-4538
- hsa-miR-4453
- hsa-miR-4499
- hsa-miR-548c-3p
- hsa-miR-6824-3p
- hsa-miR-767-3p
- hsa-miR-192-5p
- hsa-miR-297
- hsa-miR-15a-5p
- hsa-miR-920
- hsa-miR-589-3p
- hsa-miR-505-5p
- hsa-miR-675-3p
- hsa-miR-4662b
- hsa-miR-193b-3p
- hsa-miR-17-5p
- hsa-miR-548q
- hsa-miR-4647
- hsa-miR-548u
- hsa-miR-6827-5p
- hsa-miR-32-5p
- hsa-miR-16-2-3p
- hsa-miR-16-5p
- hsa-miR-107
- hsa-miR-3151-3p
- hsa-miR-365a-3p
- hsa-miR-6838-5p
- hsa-miR-424-5p
- hsa-miR-548ba
- hsa-miR-6834-3p
- hsa-miR-367-3p
- hsa-miR-497-5p
- hsa-miR-149-5p
- hsa-miR-6726-5p
- hsa-miR-3065-3p
- hsa-miR-1208
- hsa-miR-7161-5p
- hsa-miR-26a-5p
- hsa-miR-3146
- hsa-miR-654-3p
- hsa-miR-484
- hsa-miR-4310
- hsa-miR-93-3p
- hsa-miR-155-5p
- hsa-miR-363-3p
- hsa-miR-7978
